Factor: OGG1 (8-oxoguanine DNA glycosylase)
Organism: Homo sapiens
Source: GTRD 20.06 (part 5 of 6)
Method: at least one ChIP-seq meta-cluster of the factor in the promoter, -1000 to +100 bp from the transcription start site

Bound genes, continued:
MIDEAS, MIDN, MIEF1, MIEF2, MIEN1, MIER1, MIER2, MIER3, MIF, MIF4GD, MIF4GD-DT, MIGA1, MIGA2, MIIP, MILIP, MIMS1, MIMT1, MINAR1, MINDY2, MINDY2-DT, MINK1, MIOX, MIPEPP3, MIR1-1HG, MIR100HG,
MIR10B, MIR1180, MIR1193, MIR1225, MIR1228, MIR1237, MIR124-1HG, MIR124-2, MIR124-2HG, MIR1244-2, MIR1244-4, MIR1250, MIR125A, MIR129-2, MIR1297, MIR1302-3, MIR130AHG, MIR132, MIR1343, MIR137HG, MIR141, MIR142HG, MIR1470, MIR148A, MIR150,
MIR152, MIR153-1, MIR181C, MIR181D, MIR183, MIR185, MIR187, MIR1915, MIR193A, MIR194-2HG, MIR196A2, MIR199A1, MIR200C, MIR200CHG, MIR202HG, MIR203A, MIR203B, MIR208A, MIR208B, MIR210, MIR210HG, MIR2113HG, MIR212, MIR219A2HG, MIR219B,
MIR22HG, MIR27A, MIR301B, MIR3074, MIR3127, MIR3131, MIR3134, MIR3142HG, MIR3143, MIR3147, MIR3147HG, MIR3150BHG, MIR3177, MIR3183, MIR3185, MIR3186, MIR3189, MIR3190, MIR3195, MIR3196, MIR3197, MIR320A, MIR328, MIR337, MIR338,
MIR339, MIR33B, MIR345, MIR34AHG, MIR34C, MIR3613, MIR3619, MIR3621, MIR3659HG, MIR3663, MIR3667HG, MIR3678, MIR3690, MIR373, MIR375, MIR378A, MIR378D2HG, MIR378F, MIR378J, MIR3913-1, MIR3936HG, MIR3939, MIR4251, MIR4259, MIR4261,
MIR4281, MIR4285, MIR4292, MIR4294, MIR4300HG, MIR4309, MIR4310, MIR4311, MIR4314, MIR4322, MIR4323, MIR433, MIR4434, MIR4443, MIR4444-2, MIR4449, MIR4453HG, MIR4458HG, MIR4482, MIR4492, MIR4497, MIR449A, MIR449B, MIR4500HG, MIR4505,
MIR4507, MIR4512, MIR4519, MIR4520-2, MIR4521, MIR4525, MIR4530, MIR4535, MIR4536-1, MIR4537, MIR4538, MIR4540, MIR455, MIR4632, MIR4634, MIR4641, MIR4655, MIR4656, MIR4664, MIR4665, MIR4669, MIR4671, MIR4673, MIR4674, MIR4686,
MIR4688, MIR4689, MIR4690, MIR4695, MIR4706, MIR4710, MIR4717, MIR4733, MIR4733HG, MIR4739, MIR4740, MIR4749, MIR4783, MIR493, MIR5008, MIR503, MIR5088, MIR513C, MIR5188, MIR5189, MIR5191, MIR548AA2, MIR551A, MIR5587, MIR5588,
MIR5684, MIR5689HG, MIR5691, MIR5695, MIR5699, MIR572, MIR581, MIR593, MIR596, MIR600HG, MIR602, MIR6069, MIR6075, MIR6089, MIR6126, MIR615, MIR623, MIR625, MIR656, MIR662, MIR663B, MIR665, MIR6720, MIR6722, MIR6729,
MIR6735, MIR6745, MIR6750, MIR6752, MIR6754, MIR6763, MIR6769B, MIR6771, MIR6777, MIR6779, MIR6781, MIR6784, MIR6790, MIR6794, MIR6798, MIR6802, MIR6803, MIR6804, MIR6815, MIR6819, MIR6821, MIR6825, MIR6832, MIR6855, MIR6859-4,
MIR6860, MIR6877, MIR6881, MIR6891, MIR6892, MIR6893, MIR7152, MIR7155, MIR762, MIR762HG, MIR764, MIR769, MIR7974, MIR8071-1, MIR8077, MIR8083, MIR9-1, MIR9-1HG, MIR9-3HG, MIR96, MIRLET7E, MIRLET7I, MIRLET7IHG, MIS12, MIS18A-AS1,
MIS18BP1, MISFA, MISP, MISP3, MIXL1, MKKS, MKLN1, MKLN1-AS, MKNK1, MKRN1, MKRN3, MKS1, MKX, MLC1, MLEC, MLF2, MLH1, MLH3, MLKL, MLLT1, MLLT3, MLLT6, MLPH, MLX, MLXIP,
MLXIPL, MMAB, MMD, MME, MMEL1, MMP11, MMP14, MMP15, MMP17, MMP2, MMP23A, MMP23B, MMP25, MMRN2, MMS19, MMS22L, MN1, MNMIP1, MNT, MNX1, MNX1-AS2, MOB1A, MOB2, MOB3A, MOB4,
MOCS1, MOGAT1, MOGAT3, MON1A, MON1B, MON2, MORC1, MORC2, MORC2-AS1, MORC3, MORC4, MORF4L1, MORF4L2, MORN1, MORN2, MORN3, MOSMO, MOSPD2, MOSPD3, MOV10L1, MPC1, MPC1L, MPC2, MPDU1, MPDU1-AS1,
MPG, MPHOSPH10P1, MPHOSPH6, MPHOSPH9, MPI, MPLKIP, MPO, MPP1, MPP2, MPP3, MPPE1, MPPED2, MPRIP, MPST, MPV17L, MPZ, MRAP, MRC2, MRFAP1L2, MRGPRE, MRGPRF, MRGPRF-AS1, MRGPRG-AS1, MRLN, MRM1,
MRM2, MRM3, MRNIP, MRNIP-DT, MROH1, MROH2A, MROH5, MROH6, MROH7, MROH8, MRPL12, MRPL14, MRPL15, MRPL16, MRPL18, MRPL2, MRPL20, MRPL20-AS1, MRPL21, MRPL3, MRPL34, MRPL36, MRPL37, MRPL38, MRPL39,
MRPL4, MRPL40, MRPL43, MRPL46, MRPL52, MRPL55, MRPL58, MRPL9, MRPS11, MRPS12, MRPS15, MRPS16, MRPS2, MRPS22, MRPS25, MRPS26, MRPS27, MRPS30, MRPS30-DT, MRPS31P5, MRPS34, MRPS35, MRPS6, MRPS7, MRPS9,
MRRF, MRS2, MRTFA, MRTFB, MRTO4, MS4A13, MSANTD1, MSANTD2-AS1, MSANTD2P1, MSANTD4, MSC, MSC-AS1, MSH3, MSH5, MSI1, MSI2, MSL1, MSL2, MSL3, MSLN, MSLNL, MSMP, MSRB1, MSRB3, MST1,
MST1L, MSTO1, MSX2, MT-ND1, MT-RNR1, MT-TF, MT-TL1, MT-TP, MT1A, MT1E, MT1F, MT1G, MT1H, MT1HL1, MT1IP, MT1JP, MT1M, MT2A, MTA1, MTA2, MTA3, MTARC1, MTATP6P26, MTCL1, MTCL2,
MTCO1P19, MTCO1P56, MTCO3P46, MTCP1, MTDH, MTDHP2, MTDHP3, MTDHP4, MTERF1, MTERF2, MTERF4, MTF1, MTFP1, MTFR1L, MTG2, MTHFD1L, MTHFR, MTHFSD, MTIF2P1, MTIF3, MTMR10, MTMR2, MTMR4, MTMR7, MTMR9LP,
MTNAP1, MTND3P8, MTND4LP21, MTNR1B, MTO1, MTPN, MTR, MTREX, MTRF1L, MTRFR, MTRR, MTSS1, MTSS2, MTURN, MTX1, MTX2, MUC1, MUC12, MUC17, MUC3A, MUC4, MUC5B, MUC6, MUL1, MUS81,
MUTYH, MVB12A, MVD, MVK, MX1, MX2, MXD1, MXD3, MXD4, MXRA5, MXRA8, MYADM, MYADML, MYBBP1A, MYBL1, MYBPC2, MYC, MYCBP, MYCBP2, MYCBPAP, MYCL, MYCN, MYCNOS, MYD88, MYEOV,
MYG1, MYH10, MYH11, MYH14, MYH7B, MYH9, MYHAS, MYL12-AS1, MYL12A, MYL12B, MYL3, MYL5, MYL9, MYMK, MYNN, MYO10, MYO15A, MYO15B, MYO18A, MYO18B, MYO19, MYO1B, MYO1B-AS1, MYO1C, MYO1E,
MYO1F, MYO3A, MYO5B, MYO6, MYO7A, MYO7B, MYO9A, MYO9A-AS1, MYO9B, MYOCD, MYOM3, MYOZ3, MYRF, MYRIP, MYSM1, MZT2A, MZT2B, N4BP2L1, NAA10, NAA15, NAA16, NAA20, NAA30, NAA35, NAA38,
NAA50, NAA60, NAAA, NAALADL1, NAB1, NAB1P1, NABP1, NACA, NACAD, NACC2, NADK, NADK2, NADSYN1, NAE1, NAGA, NAGK, NAGLU, NAGPA, NAGPA-AS1, NAGS, NAIF1, NALCN, NALF2, NAMPT, NAMPTP1,
NANOS1, NANOS3, NAP1L1, NAP1L2, NAP1L3, NAP1L6P, NAPA, NAPEPLD, NAPG, NAPRT, NARF, NARF-AS2, NARS1, NARS2, NAT14, NAT16, NAV1, NAV2, NAXD-AS1, NBEAL1, NBEAL2, NBN, NBPF1, NBPF12, NBPF14,
NBPF15, NCAM1, NCAM2, NCAN, NCAPD3, NCAPG, NCAPG2, NCAPH2, NCBP1, NCBP3, NCCRP1, NCDN, NCF4, NCK1-DT, NCKAP5-AS2, NCKAP5L, NCKIPSD, NCLN, NCOA1, NCOA2, NCOA4, NCOA6, NCOR1, NCOR2, NCR3LG1,
NCS1, NDEL1, NDFIP2, NDFIP2-AS1, NDOR1, NDRG1, NDRG2, NDRG4, NDST1, NDST3, NDUFA10, NDUFA11, NDUFA13, NDUFA2, NDUFA3, NDUFA6, NDUFA6-DT, NDUFA7, NDUFAF3, NDUFAF4, NDUFAF6, NDUFAF7, NDUFAF8, NDUFB1, NDUFB10,
NDUFB11, NDUFB2, NDUFB2-AS1, NDUFB3, NDUFC1, NDUFC2, NDUFC2-KCTD14, NDUFS1, NDUFS2, NDUFS3, NDUFS6, NDUFS7, NDUFS8, NDUFV1, NDUFV1-DT, NDUFV2, NDUFV2-AS1, NDUFV2P1, NDUFV3, NEBL, NECAB2, NECAB3, NECTIN1, NECTIN4, NEDD1,
NEDD4L, NEFH, NEFHP2, NEFM, NEGR1, NEIL1, NEIL2, NEK10, NEK4P2, NEK8, NEK9, NELFA, NELFE, NELL1, NELL2, NEO1, NEPRO-AS1, NET1, NETO1, NETO2, NEU1, NEU2, NEU4, NEURL1, NEURL2,
NEURL3, NEURL4, NEUROD1, NEUROD2, NEUROG1, NEUROG2, NEUROG2-AS1, NF2, NFAM1, NFASC, NFAT5, NFATC1, NFATC3, NFATC4, NFE2L1, NFE2L1-DT, NFE2L2, NFE2L3, NFIB, NFIB-AS1, NFIC, NFIL3, NFIX, NFKB1, NFKB2,
NFKBIB, NFKBID, NFKBIZ, NFRKB, NFS1, NFU1, NFYB, NFYC, NGB, NGEF, NGF, NGFR, NGFR-AS1, NGRN, NHERF2, NHLRC1, NHP2, NHSL2, NHSL3, NIBAN1, NIBAN2, NIBAN3, NICOL1, NID1, NID2,
NIFK-AS1, NIFKP2, NIFKP5, NIM1K, NIN, NINJ1, NINJ2-AS1, NINL, NIP7, NIPA1, NIPAL1, NIPAL2, NIPAL4, NIPBL, NIPSNAP1, NIPSNAP3A, NIPSNAP3B, NISCH, NIT1, NKAIN1, NKAIN2, NKAIN3, NKAIN4, NKAPL, NKD1,
NKD2, NKIRAS1, NKIRAS2, NKPD1, NKRF, NKX2-1, NKX2-3, NKX2-5, NKX2-6, NKX2-8, NKX6-1, NKX6-2, NKX6-3, NLE1, NLGN1, NLGN2, NLGN3, NLGN4X, NLK, NLN, NLRC5, NLRP1, NLRP12, NLRP2, NLRP5,
NMB, NME1, NME1-NME2, NME2, NME6, NME9, NMNAT1, NMNAT3, NMRAL1, NMRK1, NMRK2, NMUR1, NNAT, NOB1, NOC2L, NOC2LP1, NOC4L, NOCT, NOD1, NOD2, NODAL, NOL3, NOL4, NOL4L, NOL4L-AS1,
NOL4L-DT, NOL6, NOL7, NOL8, NOM1, NOP14, NOP2, NOP35P1, NOP53, NOP56, NOP9, NOPCHAP1, NORAD, NOS3, NOSIP, NOTCH1, NOTCH3, NOTCH4, NOTUM, NOVA2, NOX4, NOX5, NOXO1, NPAP1, NPAP1P4,
NPAS1, NPAS2, NPAS3, NPAS4, NPB, NPBWR2, NPC1, NPC1L1, NPC2, NPDC1, NPEPPS, NPEPPSP1, NPFFR1, NPFFR2, NPHP1, NPHP4, NPHS1, NPHS2, NPL, NPLOC4, NPM2, NPPB, NPPC, NPR1, NPR2,
NPR3, NPRL2, NPTN, NPTX1, NPTX2, NPY, NPY1R, NPY2R, NPY5R, NQO1, NQO1-DT, NQO2, NQO2-AS1, NR0B1, NR1D1, NR1H2, NR1I2, NR2C1, NR2C2, NR2C2AP, NR2E1, NR2E3, NR2F1-AS1, NR2F2, NR2F2-AS1,
NR2F6, NR3C1, NR4A1, NR4A2, NR4A3, NR5A1, NR5A2, NRARP, NRBP1, NRBP2, NRDC, NREP, NRG1, NRG2, NRG3, NRG4, NRIP1, NRIP3, NRIP3-DT, NRK, NRL, NRM, NRN1, NRN1L, NRP1,
NRP2, NRSN2, NRXN1, NRXN2, NRXN3, NSA2, NSD1, NSD2, NSD3, NSDHL, NSG1, NSMAF, NSMCE1, NSMCE3, NSMCE4A, NSMF, NSUN2, NSUN5, NSUN7, NT5C, NT5C1A, NT5C1B, NT5C3AP1, NT5C3B, NT5DC2,
NT5DC3, NT5E, NTAN1P2, NTAQ1, NTF3, NTHL1, NTM, NTMT1, NTN1, NTN4, NTN5, NTNG1, NTNG2, NTPCR, NTRK1, NTRK2, NTRK3, NTSR2, NUAK2, NUBP2, NUBPL, NUCB1, NUCB2, NUCKS1P1, NUCLEOLIN,
NUDC, NUDCD2, NUDCD3, NUDT1, NUDT10, NUDT14, NUDT16-DT, NUDT16L1, NUDT16L2P, NUDT17, NUDT19, NUDT19P4, NUDT2, NUDT3, NUDT4, NUDT6, NUDT8, NUFIP1, NUMA1, NUMA1-AS1, NUMBL, NUP133, NUP153, NUP155, NUP160,
NUP188, NUP210, NUP214, NUP37, NUP42, NUP43, NUP50, NUP50-DT, NUP58, NUP85, NUP88, NUP93, NUP93-DT, NUPR2, NUSAP1, NUTF2, NVL, NXF3, NXN, NXPE3, NXPH1, NXPH2, NXPH3, NXPH4, NXT1,
NXT2, NYAP1, OARD1, OAS3, OAT, OAZ1, OAZ3, OBSCN, OBSCN-AS1, OBSL1, OCEL1, OCIAD2, OCLM, OCLN, OCRL, ODAD1, ODAD3, ODC1, ODF2, ODR4, OFD1, OFD1P17, OGA, OGDH, OGDHL,
OGFOD3, OGFR, OGFR-AS1, OGFRL1, OGG1, OGT, OIP5, OIP5-AS1, OLA1, OLA1P2, OLFM1, OLFM3, OLFML2B, OLIG1, OMA1, OMP, ONECUT2, OOEP, OPA1, OPCML, OPHN1, OPLAH, OPN1LW, OPRK1, OPRL1,
OPRM1, OR2W1-AS1, OR4G3P, OR7E14P, OR7E156P, OR7E47P, OR8K4P, ORAI2, ORAI3, ORC2, ORC3, ORC6, ORMDL1, ORMDL3, OSBP2, OSBPL10, OSBPL1A, OSBPL3, OSBPL5, OSBPL6, OSBPL9, OSCAR, OSCP1, OSER1, OSER1-DT,
OSGIN2, OSM, OSMR, OSR2, OST4, OSTF1, OTOF, OTOG, OTOP2, OTOP3, OTP, OTUB1, OTUD4, OTUD5, OTUD7B, OTULIN, OTULIN-DT, OTULINL, OTX1, OTX2, OVCA2, OVCH1, OVOL1, OVOL2, OVOS2P,
OXCT1, OXGR1, OXLD1, OXR1, OXT, OXTR, P2RX1, P2RX2, P2RX6, P2RY11, P2RY2, P2RY6, P2RY8, P3H1, P3H2, P3H2-AS1, P3H3, P3H4, P3R3URF, P3R3URF-PIK3R3, P4HA2, P4HB, P4HTM, PA2G4, PAAF1,
PABIR2, PABIR3, PABPC1L, PABPC4, PABPC5, PACC1, PACRG, PACS1, PACS2, PACSIN1, PACSIN2, PACSIN3, PADI2, PAEP, PAEPP1, PAF1, PAFAH1B1, PAFAH1B3, PAGE3, PAGR1, PAH, PAICS, PAIP1, PAIP2, PAK1,
PAK3, PAK4, PAK5, PAK6-AS1, PALB2, PALD1, PALLD, PALM, PAMR1, PAN3, PANK1, PANK1-AS1, PANK2, PANK3, PANK3P1, PANK4, PAOX, PAPLN, PAPOLA, PAPOLB, PAPSS1, PAPSS2, PAQR4, PAQR5-DT, PAQR6,
PAQR8, PAQR9, PAQR9-AS1, PARAIL, PARD3, PARD3B, PARD6A, PARD6G-AS1, PARG, PARGP1, PARK7, PARL, PARLP1, PARLP2, PARN, PARP1, PARP10, PARP11, PARP12, PARP14, PARP16, PARP1P1, PARP3, PARP8, PARP9,
PARPBP, PARVA, PARVB, PARVG, PASD1, PASK, PATL1, PATL2, PAWR, PAWRP1, PAX2, PAX3, PAX5, PAX6, PAX8, PAX8-AS1, PAX9, PAXBP1, PAXBP1-AS1, PAXIP1, PBX1, PBX2, PBX3, PC, PCAT7,
PCBD1, PCBP1, PCBP1-AS1, PCBP2, PCBP3, PCBP4, PCCA, PCCB, PCDH1, PCDH10, PCDH10-DT, PCDH17, PCDH19, PCDH7, PCDH8, PCDH9, PCDHA1, PCDHA10, PCDHA11, PCDHA12, PCDHA13, PCDHA2, PCDHA3, PCDHAC1, PCDHB1-AS1,
PCDHB2, PCDHB3, PCDHGA5, PCDHGA8, PCDHGB4, PCDHGB6, PCDHGB7, PCED1A, PCED1CP, PCGF1, PCGF2, PCGF3, PCGF3-AS2, PCGF5, PCGF6, PCID2, PCIF1, PCK1, PCK2, PCMT1, PCMTD1, PCNP, PCNT, PCNX2, PCNX3,
PCNX4, PCNX4-DT, PCOLCE, PCOLCE-AS1, PCOLCE2, PCP4, PCSK1N, PCSK4, PCSK5, PCSK6, PCSK7, PCSK9, PCTP, PCYOX1L, PCYT2, PDAP1, PDCD1, PDCD2, PDCD2L, PDCD5, PDCD6, PDCD6IP, PDCL2, PDE11A, PDE1B,
PDE2A, PDE2A-AS1, PDE3A, PDE4A, PDE4C, PDE4D, PDE4D-AS1, PDE5A, PDE6B, PDE6D, PDE7A, PDE7B-AS1, PDE8A, PDE9A, PDF, PDGFA, PDGFB, PDGFD, PDGFRB, PDHA1, PDHA2, PDHX, PDIA2, PDIA6, PDIK1L,
PDK1, PDK2, PDK3, PDK4, PDLIM1, PDLIM2, PDLIM4, PDLIM7, PDP1, PDP2, PDPK1, PDPN, PDSS1, PDSS2, PDXK, PDXP-DT, PDZD11, PDZD2, PDZD4, PDZD7, PDZD8, PDZD9, PDZK1IP1, PDZRN4, PEAK1,
PEAK3, PEAR1, PEBP4, PECAM1, PECR, PEF1, PEG10, PEG3, PELATON, PELI1, PELP1, PELP1-DT, PEMT, PENK, PENK-AS1, PEPD, PER1, PER2, PER3, PERM1, PEX10, PEX14, PEX2, PEX26, PEX3,
PEX5, PEX5L, PFAS, PFDN2, PFKFB2, PFKFB3, PFKFB3-AS1, PFKFB4, PFKL, PFKM, PFKP, PFKP-DT, PFN1, PFN1P2, PFN2, PFN3, PFN4, PGAM1, PGAM4, PGAM5, PGAP1, PGAP2, PGAP3, PGAP6, PGBD1,
PGBD5, PGD, PGF, PGGHG, PGK1, PGLS-DT, PGLYRP1, PGM1, PGM2, PGM3, PGM5P2, PGP, PGPEP1L, PGR, PGRMC1, PGRMC2, PGS1, PHACTR2, PHACTR3, PHAF1, PHAX, PHC2, PHETA2, PHF10, PHF11,
PHF12, PHF19, PHF2, PHF21B, PHF23, PHF3, PHF5A, PHF6, PHF7, PHF8, PHKA1, PHKA2, PHKG1, PHKG2, PHLDA1, PHLDA1-AS1, PHLDA2, PHLDA3, PHLDB1, PHLDB3, PHOSPHO1, PHOSPHO2, PHOX2A, PHPT1, PHRF1,
PHTF1, PHTF2, PHYH, PHYHD1, PHYHIP, PHYHIPL, PI16, PI4KA, PIANP, PIAS2, PIAS3, PIAS4, PIBF1, PICART1, PIDD1, PIERCE1, PIERCE2, PIEZO1, PIEZO1-AS1, PIEZO2, PIGA, PIGB, PIGC, PIGG, PIGH,
PIGL, PIGN, PIGO, PIGO-AS1, PIGP, PIGQ, PIGS, PIGT, PIGV, PIGW, PIGZ, PIH1D1, PIK3C2A, PIK3CD, PIK3CD-AS2, PIK3R1, PIK3R2, PIK3R3, PIK3R5, PIK3R5-DT, PILRA, PILRB, PIM1, PIMREG, PIN1,
PIN1-DT, PINLYP, PINX1, PIP4K2B, PIP4K2C, PIP4P1, PIP4P2, PIP5K1A, PIP5K1B, PIP5K1C, PIP5KL1, PIPOX, PIR, PISD, PITPNA, PITPNA-AS1, PITPNC1, PITPNM1, PITPNM2, PITRM1, PITX1, PITX1-AS1, PITX2, PITX3, PIWIL1,
PIWIL2, PIWIL4, PJA1, PJA2, PJVK, PKD1, PKD1L1, PKD1P3, PKD1P6, PKD2L2, PKDCC, PKDREJ, PKHD1L1, PKIB, PKM, PKMYT1, PKN1, PKN3, PKNOX1, PKNOX2, PKNOX2-DT, PKP1, PKP2, PKP3, PKP4,
PLA2G15, PLA2G2E, PLA2G4B, PLA2G4C, PLA2G6, PLA2G7, PLAA, PLAAT3, PLAAT5, PLAC9, PLAC9P1, PLAG1, PLAG1P1, PLAGL1, PLAUR, PLBD1-AS1, PLBD2, PLCB2, PLCB3, PLCB4, PLCD1, PLCD3, PLCG1-AS1, PLCH2, PLCL2,
PLCXD1, PLD1, PLD2, PLD3, PLD4, PLD5, PLD6, PLEC, PLEK2, PLEKHA4, PLEKHA5, PLEKHA6, PLEKHA7, PLEKHA8P1, PLEKHB1, PLEKHB2, PLEKHD1, PLEKHF1, PLEKHG2, PLEKHG3, PLEKHG4, PLEKHG4B, PLEKHG5, PLEKHG6, PLEKHH1,
PLEKHH2, PLEKHH3, PLEKHJ1, PLEKHM1, PLEKHM1P1, PLEKHM3, PLEKHN1, PLEKHO1, PLGRKT, PLIN1, PLIN2, PLIN3, PLIN4, PLIN5, PLK1, PLK2, PLK3, PLK5, PLLP, PLOD3, PLP1, PLPP1, PLPP2, PLPP4, PLPP5,
PLPP6, PLPPR1, PLPPR2, PLPPR3, PLPPR5, PLS1, PLS3, PLSCR1, PLSCR2, PLSCR3, PLTP, PLVAP, PLXDC1, PLXDC2, PLXNA1, PLXNA2, PLXNA3, PLXNA4, PLXNB1, PLXNB2, PLXNB3, PLXNC1, PLXNC1-AS1, PLXND1, PMEL,
PMEPA1, PML, PMP22, PMPCA, PMS1, PMS2, PMS2CL, PMS2P3, PNCK, PNKP, PNLDC1, PNLIPRP2, PNMA2, PNMA3, PNMA5, PNMA8A, PNMA8B, PNMA8C, PNMT, PNO1, PNP, PNPLA1, PNPLA2, PNPLA4, PNPLA5,
PNPLA6, PNPLA7, PNPLA8, PNPO, PNRC1, PNRC1-DT, PNRC2, POC1A, PODN, PODNL1, PODXL, POFUT2, POFUT4, POGLUT1, POGLUT2, POLA1, POLD1, POLD2, POLD4, POLDIP2, POLE, POLE2, POLE3, POLE4, POLE4P1,
POLG, POLG-DT, POLG2, POLH, POLI, POLK, POLL, POLM, POLR1B, POLR1C, POLR1G, POLR2B, POLR2D, POLR2E, POLR2F, POLR2I, POLR2J3-UPK3BL2, POLR2L, POLR2LP1, POLR2M, POLR3B, POLR3D, POLR3DP1, POLR3E, POLR3F,
POLR3G, POLR3K, POLRMT, POLRMTP1, POLRMTP2, POM121, POM121C, POM121L12, POM121L13P, POM121L2, POMC, POMGNT1, POMK, POMP, POMT1, POMT2, PON1, PON2, POP4, POP5, POP7, POPDC1, POPDC1-AS1, POR, PORCN,
PORCN-DT, POTEA, POTEH, POU2AF1, POU2AF3, POU2F2, POU3F1, POU3F2, POU4F2, POU4F3, POU5F1, POU5F1P3, POU5F1P4, POU6F1, PPA2, PPAN, PPAN-P2RY11, PPARA, PPARG, PPARGC1B, PPAT, PPATP1, PPCDC, PPCS, PPEF1,
PPFIA1, PPFIA2, PPFIA3, PPFIA4, PPIA, PPIAP56, PPIB, PPIC, PPIE, PPIEL, PPIL1, PPIL4, PPIL6, PPL, PPM1A, PPM1D, PPM1F, PPM1H, PPM1L, PPM1N, PPOX, PPP1R12A, PPP1R12A-AS1, PPP1R12C, PPP1R13B,
PPP1R13L, PPP1R14A, PPP1R14B, PPP1R14C, PPP1R15B, PPP1R16A, PPP1R16B, PPP1R18, PPP1R1A, PPP1R1AP1, PPP1R1B, PPP1R2, PPP1R21, PPP1R26, PPP1R26-AS1, PPP1R26P1, PPP1R27, PPP1R2B, PPP1R2C, PPP1R35-AS1, PPP1R36, PPP1R37, PPP1R3A, PPP1R3B, PPP1R3C,
PPP1R3E, PPP1R3F, PPP1R3G, PPP1R42, PPP1R7, PPP1R8, PPP1R9A, PPP1R9B, PPP2CA, PPP2R1B, PPP2R2B, PPP2R2D, PPP2R3B, PPP2R5B, PPP2R5C, PPP2R5D, PPP3CA, PPP3CA-DT, PPP3CB-AS1, PPP3CC, PPP3R2, PPP4C, PPP4R2, PPP4R3A, PPP4R3B,
PPP4R3B-DT, PPP4R4, PPP5C, PPP5D1P, PPP6R1, PPP6R2, PPT1, PPT2, PPT2-EGFL8, PPY, PQBP1, PRAC2, PRADC1, PRAF2, PRAG1, PRAME, PRAME-AS, PRANCR, PRAP1, PRC1, PRCD, PRCP, PRDM1, PRDM11, PRDM12,
PRDM14, PRDM15, PRDM16, PRDM16-DT, PRDM2, PRDM6, PRDM6-AS1, PRDM8, PRDM9, PRDX2, PRDX3, PRDX4, PRDX5, PREB, PRELID1, PRELID1P1, PRELID3A, PREPL, PREX2, PRF1, PRICKLE1, PRICKLE2, PRICKLE3, PRIMA1, PRIMPOL,
PRKAB1, PRKAB1-AS1, PRKACA, PRKAG2, PRKAG3, PRKAR1A, PRKAR1B, PRKAR1B-AS1, PRKAR1B-AS2, PRKAR2A-AS1, PRKCA, PRKCB, PRKCD, PRKCE, PRKCG, PRKCH, PRKCQ, PRKCQ-AS1, PRKCSH, PRKCZ, PRKCZ-AS1, PRKCZ-DT, PRKD1, PRKD2, PRKD3,
PRKD3-DT, PRKDC, PRKG1, PRKG1-AS1, PRKN, PRKRA, PRKRIP1, PRLHR, PRMT1, PRMT2IP, PRMT7, PRMT9, PROC, PROCA1, PROCR, PRODH2, PRODHLP, PROKR1, PROM1, PROM2, PRORSD1P, PROSER2, PROSER2-AS1, PROSER3, PROX1,
PROX1-AS1, PRPF19, PRPF40A, PRPF40B, PRPF8, PRPH, PRPS2, PRPSAP1, PRR12, PRR14, PRR14L, PRR15, PRR18, PRR19, PRR22, PRR23A, PRR23C, PRR23E, PRR29, PRR29-AS1, PRR3, PRR35, PRR36, PRR5, PRR5-ARHGAP8,
PRR5L, PRR7, PRRC1, PRRC2A, PRRC2B, PRRG1, PRRG3, PRRT1, PRRT1B, PRRT2, PRRT3-AS1, PRRT4, PRRX2, PRRX2-AS1, PRSS12, PRSS21, PRSS22, PRSS27, PRSS30P, PRSS35, PRSS36, PRSS38, PRSS3P3, PRSS41, PRSS42P,
PRSS47P, PRSS51, PRSS57, PRSS8, PRTG, PRTN3, PRUNE2, PRX, PRXL2B, PRXL2C, PSAP, PSAT1, PSAT1P3, PSCA, PSD, PSD2, PSD2-AS1, PSD3, PSD4, PSEN1, PSEN2, PSG11, PSG2, PSKH2, PSMA1,
PSMA3-AS1, PSMA4, PSMA5, PSMA7, PSMA8, PSMB10, PSMB4, PSMB8, PSMB8-AS1, PSMB9, PSMC2, PSMC3IP, PSMC5, PSMD10, PSMD11, PSMD12, PSMD13, PSMD14, PSMD14-DT, PSMD2, PSMD2P1, PSMD5, PSMD6, PSMD7, PSMD7-DT,
PSMD8, PSMD9, PSME2, PSME3, PSME3IP1, PSME4, PSMF1, PSMG1, PSMG2, PSMG3, PSMG3-AS1, PSMG4, PSPH, PSRC1, PSTK, PSTPIP1, PSTPIP2, PTBP1, PTCD1, PTCD2, PTCH1, PTCH2, PTCHD1, PTDSS2, PTEN,
PTENP1, PTENP1-AS, PTF1A, PTGDR, PTGDS, PTGER1, PTGER2, PTGER4, PTGES, PTGES2, PTGES2-DT, PTGES3, PTGES3L, PTGES3L-AARSD1, PTGFR, PTGFRN, PTGR1, PTGR2, PTGR3, PTGS1, PTGS2, PTH1R, PTH2, PTHLH, PTK2,
PTK2B, PTK6, PTK7, PTMA, PTMAP5, PTOV1, PTOV1-AS1, PTP4A1, PTP4A2, PTP4A3, PTPA, PTPDC1, PTPMT1, PTPN11, PTPN12, PTPN13, PTPN14, PTPN18, PTPN20, PTPN21, PTPN23-DT, PTPN5, PTPN6, PTPN7, PTPRA,
PTPRB, PTPRCAP, PTPRE, PTPRF, PTPRG-AS1, PTPRJ, PTPRK, PTPRN, PTPRN2, PTPRO, PTPRS, PTPRT-DT, PTPRU, PTRH1, PTRHD1, PTTG1, PTTG1IP, PUDP, PUM1, PUM2, PURA, PUS1, PUS7L, PVALB, PVALEF,
PVR, PVT1, PWP1, PWWP3A, PXDC1, PXDN, PXDNL, PXN, PXN-AS1, PXT1, PXYLP1, PYCARD, PYCR1, PYCR2, PYDC1, PYGB, PYGM, PYGO2, PYM1, PYROXD1, PYY, PYY2, QARS1, QNG1, QPCT,
QPRT, QRFP, QRFPR, QRICH2, QRSL1, QSOX2, QTGAL, QTMAN-AS1, QTRT1, R3HCC1, R3HCC1L, R3HDM4, R3HDML, R3HDML-AS1, RAB11A, RAB11FIP2, RAB11FIP3, RAB11FIP4, RAB11FIP5, RAB12, RAB17, RAB18, RAB23, RAB26, RAB27B,
RAB28, RAB29, RAB2B, RAB32, RAB33B, RAB34, RAB35, RAB37, RAB39B, RAB3A, RAB3C, RAB3D, RAB3GAP1, RAB3GAP2, RAB3IL1, RAB40AL, RAB40B, RAB40C, RAB41, RAB43, RAB4B, RAB5A, RAB5B, RAB5C, RAB6A,
RAB6B, RAB8A, RAB9A, RABAC1, RABEP2, RABGAP1L, RABGAP1L-DT, RABGEF1, RABIF, RABL2B, RABL6, RAC1P7, RAC2, RAC3, RACGAP1, RAD1, RAD17, RAD21L1, RAD23A, RAD23B, RAD50, RAD51, RAD51-AS1, RAD51C, RAD51D,
RAD52, RAD9A, RADIL, RADX, RAE1, RAET1G, RAET1K, RAET1L, RAG1, RAI1, RAI14, RALA, RALB, RALBP1, RALBP1P1, RALGAPA1, RALGDS, RALGPS1, RALGPS2, RALY, RAMP1, RAMP2, RAMP2-AS1, RANBP1, RANBP10,
RANBP17, RANBP2, RANBP3, RANBP3-DT, RANGAP1, RANGRF, RAP1GAP, RAP1GAP2, RAP1GDS1, RAP2B, RAP2C, RAP2C-AS1, RAP2CP1, RAPGEF1, RAPGEF2, RAPGEF3, RAPGEF4, RAPGEF4-AS1, RAPGEFL1, RAPSN, RARA, RARG, RARRES1, RARRES2, RARRES2P10,
RARRES2P5, RARRES2P6, RARRES2P9, RARS2, RASA1, RASA3, RASAL1, RASAL2-AS1, RASAL3, RASD1, RASD2, RASEF, RASGEF1A, RASGEF1B, RASGEF1C, RASGRF1, RASGRP1, RASGRP2, RASIP1, RASL10A, RASL10B, RASL11A, RASL12, RASSF1, RASSF10,
RASSF4, RASSF5, RASSF6, RASSF7, RASSF8-AS1, RAVER1, RAVER2, RAX, RAX2, RBAK, RBAK-RBAKDN, RBAKDN, RBBP4, RBBP6, RBBP7, RBBP8, RBCK1, RBFA, RBFADN, RBFOX1, RBFOX3, RBKS, RBL1, RBL2, RBM10,
RBM14, RBM15, RBM15-AS1, RBM18, RBM20, RBM22, RBM24, RBM3, RBM33, RBM33-DT, RBM34, RBM39P1, RBM41, RBM42, RBM44, RBM45, RBM46, RBM46-AS1, RBM47, RBM48, RBM4B, RBM5, RBM6, RBMS3, RBMX,
RBMX2, RBMXL2, RBP1, RBP4, RBP5, RBPJ, RBPJL, RBPMS, RBSN, RC3H1, RC3H1-DT, RCAN1, RCAN2, RCAN2-DT, RCBTB2, RCC1, RCC2, RCC2P5, RCCD1, RCE1, RCN1, RCN3, RCOR2, RCOR3, RDH10,
RDH13, RDH5, RDM1P5, RDXP1, REC114, REC8, RECK, RECQL, RECQL4, RECQL5, REDIC1, REEP1, REEP4, REEP5, REEP6, REL, REL-DT, RELA, RELL1, RELL2, RELN, RELT, REN, RENBP, REPIN1,
REPIN1-AS1, REPS1, RER1, RERE, RERG, RESF1, RESP18, RET, RETREG1-AS1, RETREG2, RETREG3, REX1BD, REXO1, REXO2, REXO4, REXO5, RF02164, RFC1, RFC2, RFC4, RFC5, RFESD, RFK, RFNG, RFPL2,
RFPL3S, RFTN1, RFWD3, RFX1, RFX2, RFX3, RFX6, RFX8, RFXANK, RGCC, RGL1, RGL2, RGL3, RGMA, RGMB-AS1, RGN, RGPD1, RGPD2, RGPD3, RGPD4, RGPD4-DT, RGPD8, RGR, RGS10, RGS11,
RGS12, RGS14, RGS16, RGS17, RGS19, RGS2, RGS20, RGS22, RGS3, RGS6, RGS7, RGS7BP, RGS9, RGS9BP, RHBDD1, RHBDD2, RHBDD3, RHBDF1, RHBDF2, RHBDL2, RHBDL3, RHBG, RHCG, RHEB, RHEBL1,
RHOA, RHOB, RHOBTB1, RHOBTB2, RHOBTB3, RHOC, RHOF, RHOG, RHOT1P1, RHOT2, RHOU, RHOXF1P1, RHOXF1P2, RHPN2, RIBC1, RIBC2, RIC3, RIC3-DT, RIC8A, RIC8B, RICTOR, RIF1, RIIAD1, RILP, RILPL2,
RIMKLA, RIMKLB, RIMS1, RIMS2, RIN1, RIN3, RING1, RINL, RINT1, RIOK1, RIOX1, RIPK1, RIPOR1, RIPOR3, RIPPLY2, RIPPLY3, RITA1, RLF, RLIG1, RLN3, RMC1, RMDN1, RMDN2, RMDN3, RMI1,
RMI2, RMND1, RMND5B, RMP24, RMP64, RMRP, RN7SK, RN7SKP114, RN7SKP175, RN7SKP22, RN7SKP23, RN7SKP80, RN7SL105P, RN7SL160P, RN7SL181P, RN7SL200P, RN7SL263P, RN7SL266P, RN7SL32P, RN7SL352P, RN7SL471P, RN7SL472P, RN7SL484P, RN7SL497P, RN7SL521P,
RN7SL555P, RN7SL657P, RN7SL665P, RN7SL679P, RN7SL685P, RN7SL68P, RN7SL756P, RN7SL774P, RN7SL793P, RN7SL835P, RN7SL838P, RN7SL843P, RNA5-8SP2, RNA5-8SP5, RNA5S6, RNA5SP174, RNA5SP175, RNA5SP18, RNA5SP19, RNA5SP206, RNA5SP207, RNA5SP21, RNA5SP214, RNA5SP242, RNA5SP243,
RNA5SP283, RNA5SP284, RNA5SP357, RNA5SP358, RNA5SP359, RNA5SP393, RNA5SP399, RNA5SP415, RNA5SP434, RNA5SP452, RNA5SP462, RNA5SP472, RNA5SP478, RNA5SP488, RNA5SP507, RNA5SP509, RNA5SP528, RNA5SP532, RNA5SP74, RNA5SP77, RNASE10, RNASE11, RNASE11-AS1, RNASE4, RNASEH1,
RNASEH1-DT, RNASEH1P1, RNASEH1P2, RNASEH2A, RNASEH2C, RNASEK, RNASEK-C17orf49, RNASET2, RND3, RNF10, RNF111, RNF112, RNF113A, RNF113B, RNF123, RNF125, RNF126, RNF126P1, RNF128, RNF130, RNF135, RNF138, RNF14, RNF144A, RNF145,
RNF14P3, RNF150, RNF157, RNF157-AS1, RNF166, RNF167, RNF17, RNF170, RNF183, RNF187, RNF19A, RNF2, RNF207, RNF212, RNF213, RNF213-AS1, RNF215, RNF216, RNF217, RNF217-AS1, RNF220, RNF223, RNF224, RNF225, RNF227,
RNF31, RNF32, RNF32-DT, RNF4, RNF40, RNF44, RNF6, RNF8, RNFT2, RNGTT, RNH1, RNLS, RNMT, RNPEP, RNPEPL1, RNPS1, RNU1-151P, RNU1-56P, RNU1-64P, RNU1-83P, RNU2-32P, RNU2-37P, RNU2-63P, RNU2-65P, RNU4-27P,
RNU4-87P, RNU4ATAC, RNU5A-5P, RNU5A-6P, RNU5F-2P, RNU6-1, RNU6-1028P, RNU6-1055P, RNU6-1105P, RNU6-1148P, RNU6-1225P, RNU6-1238P, RNU6-1304P, RNU6-131P, RNU6-1323P, RNU6-2, RNU6-222P, RNU6-346P, RNU6-41P, RNU6-450P, RNU6-567P, RNU6-703P, RNU6-781P, RNU6-806P, RNU6-826P,
RNU6-857P, RNU6-867P, RNU6-92P, RNU6-945P, RNU6ATAC, RNU7-141P, RNU7-160P, RNU7-182P, RNU7-22P, RNY4P30, RO60, ROBO1, ROBO2, ROBO3, ROBO4, ROCK1, ROCK1P1, ROGDI, ROM1, ROPN1L, ROR1, ROR2, RORA-AS1, RORC, RP2,
RPA1, RPAIN, RPAP2, RPGR, RPGRIP1, RPH3A, RPH3AL, RPH3AL-AS1, RPL10, RPL10P2, RPL10P5, RPL12, RPL13, RPL13A, RPL13P12, RPL13P2, RPL13P5, RPL13P7, RPL15, RPL17, RPL17-C18orf32, RPL18A, RPL18AP2, RPL19, RPL19P1,
RPL21P133, RPL21P134, RPL21P45, RPL21P71, RPL22, RPL23A, RPL23AP23, RPL23AP5, RPL23AP79, RPL23AP82, RPL26, RPL27AP6, RPL28, RPL28P2, RPL3, RPL31, RPL31P48, RPL31P59, RPL35P10, RPL35P5, RPL36, RPL36AL, RPL36P12, RPL36P20, RPL37A,
RPL37A-DT, RPL39, RPL3L, RPL3P2, RPL6, RPL7, RPL7A, RPL7AP77, RPL7AP8, RPL8, RPL8P4, RPLP0, RPLP1, RPLP2, RPP25, RPP38, RPP38-DT, RPP40, RPRD1B, RPRD2, RPRML, RPS10, RPS10-NUDT3, RPS15, RPS15A,
RPS15AP7, RPS15P1, RPS15P6, RPS15P8, RPS16, RPS16P1, RPS17, RPS18, RPS19BP1, RPS2, RPS20, RPS21, RPS23, RPS27A, RPS27AP4, RPS27L, RPS28, RPS29, RPS29P10, RPS2P1, RPS2P10, RPS2P11, RPS2P17, RPS2P20, RPS2P21,
RPS2P24, RPS2P29, RPS2P33, RPS2P34, RPS2P40, RPS2P46, RPS2P48, RPS2P50, RPS2P52, RPS2P53, RPS2P6, RPS2P8, RPS3, RPS3A, RPS4X, RPS5, RPS6KA1, RPS6KA2, RPS6KA3, RPS6KA4, RPS6KA5, RPS6KA6, RPS6KB2, RPS6KC1, RPS6KL1,
RPS7, RPS8, RPSAP14, RPSAP17, RPSAP31, RPSAP42, RPSAP45, RPSAP70, RPTOR, RPUSD1, RPUSD3, RRAD, RRAGB, RRAGC-DT, RRAGD, RRBP1, RREB1, RRM2, RRM2B, RRN3, RRN3P1, RRP12, RRP1B, RRP8, RRP9,
RRS1-DT, RSAD1, RSAD2, RSBN1L, RSL1D1, RSPH1, RSPH1-DT, RSPH14, RSPH3, RSPH6A, RSPH9, RSPO1, RSPO2, RSPO3, RSPO4, RSPRY1, RSRC1, RSRP1, RTBDN-AS1, RTCA, RTEL1, RTEL1-TNFRSF6B, RTEL1P1, RTKN, RTKN2,
RTL10, RTL5, RTL8A, RTL8B, RTL8C, RTN1, RTN2, RTN4, RTN4IP1, RTN4R, RTN4RL1, RTN4RL1-AS1, RTP4, RTP5, RTRAF, RTTN, RUBCN, RUBCNL, RUFY1, RUNDC1, RUNDC3A, RUNDC3B, RUNX2, RUNX3, RUSC1,
RUSC1-AS1, RUSC2, RUSF1, RUSF1-DT, RUVBL2, RWDD2A, RWDD3, RWDD3-DT, RXFP3, RXRA, RYR1, RYR2, RYR3, RYR3-DT, S100A10, S100A11, S100A16, S100B, S100Z, S1PR1, S1PR3, S1PR4, S1PR5, SAAL1, SACK1A,
SACK1B, SACK1C, SACK1E, SACK1F, SACK1G, SACK1H, SACM1L, SACS, SAE1, SAFB, SAFB2, SALL1, SALL3, SALL4, SALL4P1, SALL4P5, SAMD11, SAMD13, SAMD14, SAMD15, SAMD3, SAMD4A, SAMD4B, SAMD5, SAMD8,
SAMM50, SAP130, SAP25, SAP30BP, SAP30L-AS1, SAPCD1, SAPCD2, SARAF, SARDH, SARM1, SARS2, SART1, SAT1, SAT1-DT, SATB2, SATB2-AS1, SAXO1, SAXO2, SAXO3, SAXO5, SAXO6, SAYSD1, SBDS, SBDSP1, SBF1
